Phenotype: abnormal iMTOC assembly
Species: Schizosaccharomyces pombe
Database: PomBase single-locus phenotype annotations
Description: A cellular process phenotype in which interphase microtubule organizing center (iMTOC) assembly is abnormal. iMTOC assembly is the aggregation, arrangement and bonding together of a set of components to form an interphase microtubule organizing center.
Identifier: FYPO:0006396
Synonyms: abnormal iMTOC assembly during vegetative growth; abnormal iMTOC formation; abnormal interphase microtubule organizing center assembly; abnormal interphase microtubule organizing center formation
Parent terms: is a abnormal microtubule cytoskeleton organization during vegetative growth

Genes whose perturbation gives this phenotype (1):
- alp7 (kinetochore-associated protein Alp7): alp7delta (deletion, microscopy) PMID:16481403
